Relations of Homo sapiens NLRP7 in curated interaction databases, through Pathway Commons

NLRP7 interacts with AGO1 (BioGRID) [PMID 33838681]; ALDOA (BioGRID) [PMID 33838681]; ANXA2 (BioGRID) [PMID 33838681]; ARG1 (BioGRID) [PMID 33838681]; ATP5F1A (BioGRID) [PMID 33838681]; ATP5PO (BioGRID) [PMID 33838681]; ATXN2 (BioGRID) [PMID 33838681]; AZGP1 (BioGRID) [PMID 33838681]; CALM1 (BioGRID) [PMID 33838681]; CALM2 (BioGRID) [PMID 33838681]; CALM3 (BioGRID) [PMID 33838681]; CALML5 (BioGRID) [PMID 33838681]; CASP1 (BioGRID) [PMID 15817483]; CASP14 (BioGRID) [PMID 33838681]; CAT (BioGRID) [PMID 33838681]; CHTOP (BioGRID) [PMID 33838681]; COL1A1 (BioGRID) [PMID 33838681]; COMMD3 (BioGRID) [PMID 33838681]; CPSF2 (BioGRID) [PMID 33838681]; CSTA (BioGRID) [PMID 33838681]; DCD (BioGRID) [PMID 33838681]; DDX17 (BioGRID) [PMID 33838681]; DDX39A (BioGRID) [PMID 33838681]; DEF8 (BioGRID) [PMID 33961781]; DGCR8 (BioGRID) [PMID 33838681].
NLRP7 interacts with DHX15 (BioGRID) [PMID 33838681]; DHX30 (BioGRID) [PMID 33838681]; DHX9 (BioGRID) [PMID 33838681]; DIDO1 (BioGRID) [PMID 33838681]; DLST (BioGRID) [PMID 33838681]; DROSHA (BioGRID) [PMID 33838681]; DSC1 (BioGRID) [PMID 33838681]; EEF2 (BioGRID) [PMID 33838681]; EIF4A1 (BioGRID) [PMID 33838681]; EIF4A3 (BioGRID) [PMID 33838681]; EIF4B (BioGRID) [PMID 33838681]; EIF4ENIF1 (BioGRID) [PMID 33838681]; ENO1 (BioGRID) [PMID 33838681]; FAF1 (BioGRID) [PMID 17046979]; FLG2 (BioGRID) [PMID 33838681]; GAR1 (BioGRID) [PMID 33838681]; GCC1 (BioGRID) [PMID 33838681]; GSTM2 (BioGRID) [PMID 33838681]; H2AC12 (BioGRID) [PMID 33838681]; H2AC21 (BioGRID) [PMID 33838681]; H2AC6 (BioGRID) [PMID 33838681]; H2BC11 (BioGRID) [PMID 33838681]; HBA1 (BioGRID) [PMID 33838681]; HBA2 (BioGRID) [PMID 33838681]; HBD (BioGRID) [PMID 33838681].
NLRP7 interacts with HMGN2 (BioGRID) [PMID 33838681]; HNRNPA2B1 (BioGRID) [PMID 33838681]; HNRNPAB (BioGRID) [PMID 33838681]; HNRNPC (BioGRID) [PMID 33838681]; HNRNPF (BioGRID) [PMID 33838681]; HNRNPH1 (BioGRID) [PMID 33838681]; HNRNPM (BioGRID) [PMID 33838681]; HNRNPR (BioGRID) [PMID 33838681]; HNRNPU (BioGRID) [PMID 33838681]; IGF2BP2 (BioGRID) [PMID 33838681]; IL1B (BioGRID) [PMID 15817483]; ILF2 (BioGRID) [PMID 33838681]; ILF3 (BioGRID) [PMID 33838681]; IMPDH2 (BioGRID) [PMID 33838681]; KHDC3L (IntAct) [PMID 37148315]; KPLCE (BioGRID) [PMID 33838681]; KRT17 (BioGRID) [PMID 33838681]; KRT33A (BioGRID) [PMID 33838681]; KRT33B (BioGRID) [PMID 33838681]; KRT35 (BioGRID) [PMID 33838681]; KRT36 (BioGRID) [PMID 33838681]; KRT77 (BioGRID) [PMID 33838681]; KRT82 (BioGRID) [PMID 33838681]; KRT83 (BioGRID) [PMID 33838681]; KRT85 (BioGRID) [PMID 33838681].
NLRP7 interacts with LDHA (BioGRID) [PMID 33838681]; LGALS1 (BioGRID) [PMID 33838681]; LMNB1 (BioGRID) [PMID 33838681]; LRIG1 (BioGRID) [PMID 33838681]; MAGEB2 (BioGRID) [PMID 33838681]; MCCC2 (BioGRID) [PMID 33838681]; MORC2 (BioGRID) [PMID 33838681]; NLRP2 (IntAct) [PMID 37148315]; NLRP5 (IntAct) [PMID 37148315]; NME1 (BioGRID) [PMID 33838681]; NOP56 (BioGRID) [PMID 33838681]; NPM1 (BioGRID) [PMID 33838681]; OOEP (IntAct) [PMID 37148315]; OR2C1 (BioGRID) [PMID 33838681]; PADI6 (IntAct) [PMID 37148315]; PCCA (BioGRID) [PMID 33838681]; PCCB (BioGRID) [PMID 33838681]; PEBP1 (BioGRID) [PMID 33838681]; PGAM2 (BioGRID) [PMID 33838681]; PHKA2 (BioGRID) [PMID 33838681]; PKM (BioGRID) [PMID 33838681]; PPIB (BioGRID) [PMID 33838681]; PPP1CA (BioGRID) [PMID 33838681]; PPP1CB (BioGRID) [PMID 33838681]; PPP1CC (BioGRID) [PMID 33838681].
NLRP7 interacts with PRDX2 (BioGRID) [PMID 33838681]; PSPC1 (BioGRID) [PMID 33838681]; PTMA (BioGRID) [PMID 33838681]; RARA (BioGRID) [PMID 33838681]; RBM17 (BioGRID) [PMID 33838681]; RPL10 (BioGRID) [PMID 33838681]; RPL11 (BioGRID) [PMID 33838681]; RPL13 (BioGRID) [PMID 33838681]; RPL14 (BioGRID) [PMID 33838681]; RPL17 (BioGRID) [PMID 33838681]; RPL18 (BioGRID) [PMID 33838681]; RPL18A (BioGRID) [PMID 33838681]; RPL19 (BioGRID) [PMID 33838681]; RPL21 (BioGRID) [PMID 33838681]; RPL23A (BioGRID) [PMID 33838681]; RPL24 (BioGRID) [PMID 33838681]; RPL26 (BioGRID) [PMID 33838681]; RPL28 (BioGRID) [PMID 33838681]; RPL29 (BioGRID) [PMID 33838681]; RPL3 (BioGRID) [PMID 33838681]; RPL34 (BioGRID) [PMID 33838681]; RPL35 (BioGRID) [PMID 33838681]; RPL35A (BioGRID) [PMID 33838681]; RPL36 (BioGRID) [PMID 33838681]; RPL37A (BioGRID) [PMID 33838681].
NLRP7 interacts with RPL5 (BioGRID) [PMID 33838681]; RPL6 (BioGRID) [PMID 33838681]; RPL7 (BioGRID) [PMID 33838681]; RPL7A (BioGRID) [PMID 33838681]; RPL9 (BioGRID) [PMID 33838681]; RPL9P7 (BioGRID) [PMID 33838681]; RPL9P8 (BioGRID) [PMID 33838681]; RPLP0 (BioGRID) [PMID 33838681]; RPLP2 (BioGRID) [PMID 33838681]; RPS19 (BioGRID) [PMID 33838681]; RPS3 (BioGRID) [PMID 33838681]; RPS3A (BioGRID) [PMID 33838681]; RPS6 (BioGRID) [PMID 33838681]; RPS7 (BioGRID) [PMID 33838681]; RPS8 (BioGRID) [PMID 33838681]; RPSA (BioGRID) [PMID 33838681]; S100A7 (BioGRID) [PMID 33838681]; S100A8 (BioGRID) [PMID 33838681]; S100A9 (BioGRID) [PMID 33838681]; SAP30BP (BioGRID) [PMID 33838681]; SBSN (BioGRID) [PMID 33838681]; SELENBP1 (BioGRID) [PMID 33838681]; SERF2 (BioGRID) [PMID 33838681]; SLC25A6 (BioGRID) [PMID 33838681]; SRSF1 (BioGRID) [PMID 33838681].
NLRP7 interacts with SRSF2 (BioGRID) [PMID 33838681]; SRSF5 (BioGRID) [PMID 33838681]; SRSF7 (BioGRID) [PMID 33838681]; STAMBP (BioGRID) [PMID 28492230]; TERF2 (BioGRID) [PMID 33838681]; TGM3 (BioGRID) [PMID 33838681]; TLE6 (IntAct) [PMID 37148315]; TMSB4X (BioGRID) [PMID 33838681]; TUBA1C (BioGRID) [PMID 33838681]; TUBA3C (BioGRID) [PMID 33838681]; TUBA3D (BioGRID) [PMID 33838681]; TUBB (BioGRID) [PMID 33838681]; UBC (BioGRID) [PMID 33838681]; USP10 (BioGRID) [PMID 33838681]; UTP18 (BioGRID) [PMID 33838681]; VIM (BioGRID) [PMID 33838681]; WDR82 (BioGRID) [PMID 33838681]; YBX1 (BioGRID) [PMID 33838681]; YWHAQ (BioGRID) [PMID 33838681]; ZBED3 (IntAct) [PMID 37148315]; ZBTB16 (BioGRID) [PMID 26121690].
NLRP7 is in a complex with KHDC3L (IntAct) [PMID 14681455, 25542835, 27525657, 29606347, 37148315]; NLRP2 (IntAct) [PMID 14681455, 25542835, 27525657, 29606347, 37148315]; NLRP5 (IntAct) [PMID 14681455, 25542835, 27525657, 29606347, 37148315]; OOEP (IntAct) [PMID 14681455, 25542835, 27525657, 29606347, 37148315]; PADI6 (IntAct) [PMID 14681455, 25542835, 27525657, 29606347, 37148315]; TLE6 (IntAct) [PMID 14681455, 25542835, 27525657, 29606347, 37148315].